# Sperm principal piece

Organism: Homo sapiens
Source: Enrichr library Jensen COMPARTMENTS
Set type: proteins located in a subcellular compartment
Resource: http://compartments.jensenlab.org/

Genes (17):
- AKAP3 (A-kinase anchoring protein 3)
- AKAP4 (A-kinase anchoring protein 4)
- ATP2B4 (ATPase plasma membrane Ca2+ transporting 4)
- CABYR (calcium binding tyrosine phosphorylation regulated)
- CATSPER4 (cation channel sperm associated 4)
- CATSPERD (catsper channel auxiliary subunit delta)
- CATSPERG (catsper channel auxiliary subunit gamma)
- CCR6 (C-C motif chemokine receptor 6)
- ENKUR (enkurin, TRPC channel interacting protein)
- HK1 (hexokinase 1)
- IFT172 (intraflagellar transport 172)
- IFT27 (intraflagellar transport 27)
- IFT81 (intraflagellar transport 81)
- NME8 (NME/NM23 family member 8)
- PFKM (phosphofructokinase, muscle)
- PGAM4 (phosphoglycerate mutase family member 4)
- SPA17 (sperm autoantigenic protein 17)
